ventral ectoderm (part 1 of 2)
Drosophila melanogaster, Alliance of Genome Resources curated wild-type expression

Ventral region of the trunk ectoderm, which gives rise to the ventral epidermis and the central nervous system (Stathopoulos and Newcomb, 2020).

Identifier: FBbt:00005558
Synonyms: neuroectoderm; neurogenic ectoderm
Parent terms: is a developing embryonic structure; part of trunk ectoderm
Child terms with annotated genes: ventral neuroectoderm (105)

Genes expressed here (482):
- CG5033: (embryonic stage 8, RNA in situ); (embryonic stage 7, RNA in situ)
- phtm: (embryonic stage 8, RNA in situ); (embryonic stage 7, RNA in situ)
- CalpA: (embryonic stage 8, RNA in situ); (embryonic stage 9, RNA in situ); 2 more
- dlp: (embryonic stage 10, RNA in situ); (embryonic stage 9, RNA in situ)
- NSD: (embryonic stage 7, RNA in situ); (embryonic stage 8, RNA in situ)
- Chrac-14: (embryonic stage 7, RNA in situ); (embryonic stage 8, RNA in situ)
- noc: (embryonic stage 10, RNA in situ); (embryonic stage 7, RNA in situ); 2 more
- Cyt-b5: (embryonic stage 9, RNA in situ); (embryonic stage 10, RNA in situ)
- tal-1A: (embryonic stage 7, RNA in situ); (embryonic stage 8, RNA in situ)
- Amph: (embryonic stage 9, immunohistochemistry) PMID:11748137
- CG42342: (embryonic stage 10, RNA in situ); (embryonic stage 9, RNA in situ); 2 more
- Ocho: (embryonic stage 7, RNA in situ); (embryonic stage 9, RNA in situ); 2 more
- REPTOR (Repressed by TOR): (embryonic stage 8, RNA in situ); (embryonic stage 7, RNA in situ); 2 more
- RPA1 (Replication protein A1): (embryonic stage 9, RNA in situ); (embryonic stage 10, RNA in situ)
- slp2: (embryonic stage 9, RNA in situ); (embryonic stage 10, RNA in situ); 2 more
- TP53INP: (embryonic stage 10, RNA in situ); (embryonic stage 9, RNA in situ)
- CG3829: (embryonic stage 9, RNA in situ); (embryonic stage 10, RNA in situ)
- Dg: (embryonic stage 9, RNA in situ); (embryonic stage 10, RNA in situ)
- rpr: (embryonic stage 10, RNA in situ); (embryonic stage 9, RNA in situ)
- scra: (embryonic stage 8, RNA in situ); (embryonic stage 7, RNA in situ)
- timeout: (embryonic stage 8, RNA in situ); (embryonic stage 7, RNA in situ)
- CG2865: (embryonic stage 10, RNA in situ); (embryonic stage 9, RNA in situ)
- Dap160: (embryonic stage 8, RNA in situ); (embryonic stage 7, RNA in situ)
- fz3: (embryonic stage 11, in situ reporter) PMID:10498678; (embryonic stage 11, RNA in situ) PMID:10498678
- BNIP3: (embryonic stage 8, RNA in situ); (embryonic stage 7, RNA in situ); 2 more
- sbb: (embryonic stage 8, RNA in situ); (embryonic stage 7, RNA in situ)
- RanGAP: (embryonic stage 8, RNA in situ); (embryonic stage 10, RNA in situ); 2 more
- CG8788: (embryonic stage 8, RNA in situ); (embryonic stage 7, RNA in situ)
- Nup62: (embryonic stage 9, RNA in situ); (embryonic stage 10, RNA in situ)
- CG32026: (embryonic stage 9, RNA in situ); (embryonic stage 8, RNA in situ); 2 more
- Pino: (embryonic stage 8, RNA in situ); (embryonic stage 7, RNA in situ)
- tkv: (embryonic stage 10, RNA in situ); (embryonic stage 7, RNA in situ); 2 more
- Cad74A: (embryonic stage 9, RNA in situ); (embryonic stage 10, RNA in situ)
- siz: (embryonic stage 10, RNA in situ); (embryonic stage 8, RNA in situ); 2 more
- drm: (embryonic stage 10, RNA in situ); (embryonic stage 8, RNA in situ); 2 more
- gukh: (embryonic stage 8, RNA in situ); (embryonic stage 9, RNA in situ); 2 more
- al: (embryonic stage 10, RNA in situ); (embryonic stage 9, RNA in situ)
- aos: (embryonic stage 7, RNA in situ); (embryonic stage 10, RNA in situ); 2 more
- smo: (embryonic stage 8, RNA in situ); (embryonic stage 10, RNA in situ); 2 more
- Uba1: (embryonic stage 10, RNA in situ); (embryonic stage 8, RNA in situ); 2 more
- RhoU: (embryonic stage 9, RNA in situ); (embryonic stage 10, RNA in situ)
- halo: (embryonic stage 10, RNA in situ); (embryonic stage 8, RNA in situ); 2 more
- l(2)k09913: (embryonic stage 10, RNA in situ); (embryonic stage 9, RNA in situ); 2 more
- l(1)sc: (embryonic stage 7, RNA in situ); (embryonic stage 8, RNA in situ)
- mthl5: (embryonic stage 9, RNA in situ); (embryonic stage 10, RNA in situ)
- CG14722: (embryonic stage 8, RNA in situ); (embryonic stage 7, RNA in situ)
- NetB: (embryonic stage 8, RNA in situ); (embryonic stage 7, RNA in situ)
- ATPsyndelta: (embryonic stage 9, RNA in situ); (embryonic stage 10, RNA in situ)
- D: (embryonic stage 10, RNA in situ); (embryonic stage 9, RNA in situ); 2 more
- CG3625: (embryonic stage 10, RNA in situ); (embryonic stage 9, RNA in situ); 2 more
- Rbf: (embryonic stage 7, RNA in situ); (embryonic stage 8, RNA in situ)
- btd: (embryonic stage 9, RNA in situ); (embryonic stage 10, RNA in situ)
- lncRNA:roX1: (embryonic stage 8, RNA in situ); (embryonic stage 7, RNA in situ)
- pdm2 (POU domain protein 2): (embryonic stage 8, RNA in situ); (embryonic stage 9, RNA in situ); 2 more
- tara: (embryonic stage 8, RNA in situ); (embryonic stage 7, RNA in situ)
- Toll-6: (embryonic stage 10, RNA in situ); (embryonic stage 7, RNA in situ); 2 more
- Brd7-9: (embryonic stage 8, RNA in situ); (embryonic stage 7, RNA in situ)
- CG43693: (embryonic stage 10, RNA in situ); (embryonic stage 9, RNA in situ); 2 more
- skd: (embryonic stage 9, RNA in situ); (embryonic stage 10, RNA in situ); 2 more
- comm2: (embryonic stage 9, RNA in situ); (embryonic stage 10, RNA in situ); 2 more
- chn: (embryonic stage 10, RNA in situ); (embryonic stage 9, RNA in situ); 2 more
- Mob4: (embryonic stage 8, RNA in situ); (embryonic stage 7, RNA in situ)
- Ect3: (embryonic stage 8, RNA in situ); (embryonic stage 7, RNA in situ)
- Orc2 (Origin recognition complex subunit 2): (embryonic stage 8, RNA in situ); (embryonic stage 7, RNA in situ)
- tal-AA: (embryonic stage 7, RNA in situ); (embryonic stage 8, RNA in situ)
- btn: (embryonic stage 7, RNA in situ); (embryonic stage 10, RNA in situ); 2 more
- chrb: (embryonic stage 9, RNA in situ); (embryonic stage 10, RNA in situ); 2 more
- Awh: (embryonic stage 7, RNA in situ); (embryonic stage 8, RNA in situ)
- tsh (teashirt): (embryonic stage 9, RNA in situ); (embryonic stage 7, RNA in situ); 2 more
- wg: (embryonic stage 9, RNA in situ); (embryonic stage 7, RNA in situ); 2 more
- odd: (embryonic stage 8, RNA in situ); (embryonic stage 9, RNA in situ); 2 more
- CG3732: (embryonic stage 8, RNA in situ); (embryonic stage 7, RNA in situ)
- smg (smaug): (embryonic stage 9, RNA in situ); (embryonic stage 10, RNA in situ)
- dnk: (embryonic stage 9, RNA in situ); (embryonic stage 10, RNA in situ)
- mgl (Megalin): (embryonic stage 7, RNA in situ); (embryonic stage 9, RNA in situ); 2 more
- pxb: (embryonic stage 7, RNA in situ); (embryonic stage 8, RNA in situ); 2 more
- Acf: (embryonic stage 8, RNA in situ); (embryonic stage 10, RNA in situ); 2 more
- row: (embryonic stage 7, RNA in situ); (embryonic stage 9, RNA in situ); 2 more
- Myo31DF: (embryonic stage 10, RNA in situ); (embryonic stage 9, RNA in situ)
- nuf: (embryonic stage 10, RNA in situ); (embryonic stage 9, RNA in situ)
- Grp170: (embryonic stage 7, RNA in situ); (embryonic stage 8, RNA in situ)
- Gpo1: (embryonic stage 7, RNA in situ); (embryonic stage 8, RNA in situ)
- Bub3: (embryonic stage 8, RNA in situ); (embryonic stage 7, RNA in situ)
- E2f2: (embryonic stage 8, RNA in situ); (embryonic stage 7, RNA in situ)
- Hph: (embryonic stage 9, RNA in situ); (embryonic stage 10, RNA in situ)
- La: (embryonic stage 10, RNA in situ); (embryonic stage 9, RNA in situ); 2 more
- Rbf2: (embryonic stage 10, RNA in situ); (embryonic stage 9, RNA in situ)
- crq: (embryonic stage 7, RNA in situ); (embryonic stage 8, RNA in situ)
- ind (intermediate neuroblasts defective): (embryonic stage 8, RNA in situ); (embryonic stage 7, RNA in situ)
- esg: (embryonic stage 9, RNA in situ); (embryonic stage 8, RNA in situ); 2 more
- Pdi: (embryonic stage 10, RNA in situ); (embryonic stage 9, RNA in situ)
- for: (embryonic stage 7, RNA in situ); (embryonic stage 8, RNA in situ); 2 more
- B-H1: (embryonic stage 10, RNA in situ); (embryonic stage 9, RNA in situ)
- Six4: (embryonic stage 8, RNA in situ); (embryonic stage 7, RNA in situ)
- ADD1: (embryonic stage 7, RNA in situ); (embryonic stage 8, RNA in situ)
- E(spl)m8-HLH: (embryonic stage 8, RNA in situ); (embryonic stage 7, RNA in situ); 2 more
- fj: (embryonic stage 8, RNA in situ); (embryonic stage 7, RNA in situ)
- MED17: (embryonic stage 8, RNA in situ); (embryonic stage 7, RNA in situ)
- RhoGEF3 (Rho guanine nucleotide exchange factor 3): (embryonic stage 9, RNA in situ); (embryonic stage 10, RNA in situ)
- aay: (embryonic stage 9, RNA in situ); (embryonic stage 8, RNA in situ); 2 more
- bou: (embryonic stage 9, RNA in situ); (embryonic stage 7, RNA in situ); 2 more
- Egfr: (embryonic stage 9, RNA in situ); (embryonic stage 10, RNA in situ); 2 more
- pyd (polychaetoid): (embryonic stage 10, RNA in situ); (embryonic stage 8, RNA in situ); 2 more
- CG3184: (embryonic stage 8, RNA in situ); (embryonic stage 7, RNA in situ)
- Pfrx: (embryonic stage 9, RNA in situ); (embryonic stage 10, RNA in situ); 2 more
- CG3097: (embryonic stage 7, RNA in situ); (embryonic stage 10, RNA in situ); 2 more
- Su(H): (embryonic stage 8, RNA in situ); (embryonic stage 7, RNA in situ)
- phyl: (embryonic stage 7, RNA in situ); (embryonic stage 8, RNA in situ); 2 more
- Ssdp: (embryonic stage 7, RNA in situ); (embryonic stage 8, RNA in situ)
- pyd3: (embryonic stage 9, RNA in situ); (embryonic stage 8, RNA in situ); 2 more
- crol: (embryonic stage 8, RNA in situ); (embryonic stage 7, RNA in situ)
- su(Hw): (embryonic stage 7, RNA in situ); (embryonic stage 8, RNA in situ)
- trx: (embryonic stage 10, RNA in situ); (embryonic stage 8, RNA in situ); 2 more
- sna: (embryonic stage 8, RNA in situ); (embryonic stage 7, RNA in situ); 2 more
- ken: (embryonic stage 8, RNA in situ); (embryonic stage 7, RNA in situ); 2 more
- lok: (embryonic stage 8, RNA in situ); (embryonic stage 7, RNA in situ); 2 more
- kermit: (embryonic stage 7, RNA in situ); (embryonic stage 8, RNA in situ)
- Map60: (embryonic stage 8, RNA in situ); (embryonic stage 7, RNA in situ)
- ftz: (embryonic stage 7, RNA in situ); (embryonic stage 10, RNA in situ); 2 more
- dpn: (embryonic stage 10, RNA in situ); (embryonic stage 9, RNA in situ); 2 more
- SoxN: (embryonic stage 6, immunohistochemistry) PMID:17611224; (embryonic stage 8, immunohistochemistry) PMID:17611224; 6 more
- Mcm2: (embryonic stage 7, RNA in situ); (embryonic stage 8, RNA in situ)
- nerfin-1: (embryonic stage 7, RNA in situ); (embryonic stage 8, RNA in situ)
- Dfd: (embryonic stage 8, RNA in situ); (embryonic stage 7, RNA in situ)
- prd: (embryonic stage 9, RNA in situ); (embryonic stage 10, RNA in situ); 2 more
- CG6693: (embryonic stage 7, RNA in situ); (embryonic stage 8, RNA in situ)
- Sce: (embryonic stage 7, RNA in situ); (embryonic stage 8, RNA in situ)
- ci: (embryonic stage 7, RNA in situ); (embryonic stage 10, RNA in situ); 2 more
- Med: (embryonic stage 10, RNA in situ); (embryonic stage 9, RNA in situ)
- cad: (embryonic stage 10, RNA in situ); (embryonic stage 8, RNA in situ); 2 more
- CG17724: (embryonic stage 7, RNA in situ); (embryonic stage 8, RNA in situ); 2 more
- CG8545: (embryonic stage 7, RNA in situ); (embryonic stage 8, RNA in situ)
- eve: (embryonic stage 10, RNA in situ); (embryonic stage 9, RNA in situ); 2 more
- bowl: (embryonic stage 9, RNA in situ); (embryonic stage 10, RNA in situ)
- Diap1: (embryonic stage 7, RNA in situ); (embryonic stage 10, RNA in situ); 2 more
- Sdc (Syndecan): (embryonic stage 8, RNA in situ); (embryonic stage 7, RNA in situ); 2 more
- ktub: (embryonic stage 7, RNA in situ); (embryonic stage 8, RNA in situ)
- seq: (embryonic stage 8, RNA in situ); (embryonic stage 9, RNA in situ); 2 more
- fz2: (embryonic stage 10, RNA in situ); (embryonic stage 8, RNA in situ); 2 more
- oaf: (embryonic stage 10, RNA in situ); (embryonic stage 9, RNA in situ); 2 more
- wech: (embryonic stage 8, RNA in situ); (embryonic stage 7, RNA in situ)
- CG8960: (embryonic stage 7, RNA in situ); (embryonic stage 8, RNA in situ)
- CG1440: (embryonic stage 10, RNA in situ); (embryonic stage 9, RNA in situ)
- Rif1: (embryonic stage 9, RNA in situ); (embryonic stage 10, RNA in situ)
- CG14805: (embryonic stage 7, RNA in situ); (embryonic stage 8, RNA in situ)
- zfh1: (embryonic stage 7, RNA in situ); (embryonic stage 8, RNA in situ)
- sob: (embryonic stage 9, RNA in situ); (embryonic stage 10, RNA in situ); 2 more
- tmod: (embryonic stage 7, RNA in situ); (embryonic stage 9, RNA in situ); 2 more
- DnaJ-1: (embryonic stage 7, RNA in situ); (embryonic stage 10, RNA in situ); 2 more
- opa: (embryonic stage 10, RNA in situ); (embryonic stage 8, RNA in situ); 2 more
- pdgy: (embryonic stage 8, RNA in situ); (embryonic stage 7, RNA in situ)
- CG4455 (uncharacterized protein): (embryonic stage 10, RNA in situ); (embryonic stage 9, RNA in situ)
- path: (embryonic stage 7, RNA in situ); (embryonic stage 10, RNA in situ); 2 more
- kuk: (embryonic stage 8, RNA in situ); (embryonic stage 7, RNA in situ)
- Gbs-70E (Glycogen binding subunit 70E): (embryonic stage 7, RNA in situ); (embryonic stage 8, RNA in situ); 2 more
- fzy: (embryonic stage 7, RNA in situ); (embryonic stage 8, RNA in situ)
- knrl (knirps-like): (embryonic stage 9, RNA in situ); (embryonic stage 10, RNA in situ)
- tex (tex): (embryonic stage 7, RNA in situ); (embryonic stage 8, RNA in situ)
- ogre: (embryonic stage 10, RNA in situ); (embryonic stage 9, RNA in situ)
- link: (embryonic stage 9, RNA in situ); (embryonic stage 10, RNA in situ)
- DAAM: (embryonic stage 10, RNA in situ); (embryonic stage 9, RNA in situ)
- kay: (embryonic stage 7, RNA in situ) PMID:12701108; (embryonic stage 6, RNA in situ) PMID:12701108
- CG46385: (embryonic stage 10, RNA in situ); (embryonic stage 9, RNA in situ)
- Rrp1: (embryonic stage 9, RNA in situ); (embryonic stage 7, RNA in situ); 2 more
- dbo: (embryonic stage 9, RNA in situ); (embryonic stage 7, RNA in situ); 2 more
- Cam: (embryonic stage 9, RNA in situ); (embryonic stage 10, RNA in situ)
- CG4702: (embryonic stage 7, RNA in situ); (embryonic stage 8, RNA in situ); 2 more
- TfIIFalpha: (embryonic stage 8, RNA in situ); (embryonic stage 7, RNA in situ)
- CG10171: (embryonic stage 7, RNA in situ); (embryonic stage 8, RNA in situ)
- CG32982 (uncharacterized protein): (embryonic stage 7, RNA in situ); (embryonic stage 9, RNA in situ); 2 more
- CG1598: (embryonic stage 10, RNA in situ); (embryonic stage 8, RNA in situ); 2 more
- shg: (embryonic stage 10, RNA in situ); (embryonic stage 8, RNA in situ); 2 more
- E(spl)m7-HLH: (embryonic stage 8, RNA in situ); (embryonic stage 7, RNA in situ); 2 more
- spas: (embryonic stage 11, RNA in situ) PMID:12908108; (embryonic stage 10, RNA in situ) PMID:12908108; 1 more
- Acn (Acinus): (embryonic stage 8, RNA in situ); (embryonic stage 7, RNA in situ)
- cas: (embryonic stage 8, RNA in situ); (embryonic stage 7, RNA in situ)
- vn: (embryonic stage 10, RNA in situ) PMID:10588875; (embryonic stage 9, RNA in situ) PMID:10588875
- Ama: (embryonic stage 7, RNA in situ); (embryonic stage 9, RNA in situ); 2 more
- edl: (embryonic stage 7, RNA in situ); (embryonic stage 9, RNA in situ); 2 more
- sala: (embryonic stage 8, RNA in situ); (embryonic stage 9, RNA in situ); 2 more
- dve (defective proventriculus): (embryonic stage 9, RNA in situ); (embryonic stage 10, RNA in situ)
- salm: (embryonic stage 8, RNA in situ); (embryonic stage 7, RNA in situ)
- Desat1: (embryonic stage 8, RNA in situ); (embryonic stage 7, RNA in situ)
- Septin2: (embryonic stage 8, RNA in situ); (embryonic stage 10, RNA in situ); 2 more
- kni: (embryonic stage 8, RNA in situ); (embryonic stage 7, RNA in situ)
- bora: (embryonic stage 9, RNA in situ); (embryonic stage 10, RNA in situ)
- pzg: (embryonic stage 8, RNA in situ); (embryonic stage 9, RNA in situ); 2 more
- sd: (embryonic stage 10, RNA in situ); (embryonic stage 9, RNA in situ)
- rdx: (embryonic stage 7, RNA in situ); (embryonic stage 10, RNA in situ); 2 more
- CG32066: (embryonic stage 10, RNA in situ); (embryonic stage 7, RNA in situ); 2 more
- cathD: (embryonic stage 7, RNA in situ); (embryonic stage 8, RNA in situ); 2 more
- achi: (embryonic stage 8, RNA in situ); (embryonic stage 7, RNA in situ)
- Hou: (embryonic stage 10, RNA in situ); (embryonic stage 9, RNA in situ)
- GlcAT-P: (embryonic stage 8, RNA in situ); (embryonic stage 7, RNA in situ)
- term: (embryonic stage 8, RNA in situ); (embryonic stage 7, RNA in situ)
- porin: (embryonic stage 8, RNA in situ); (embryonic stage 7, RNA in situ)
- Nek2: (embryonic stage 10, RNA in situ); (embryonic stage 9, RNA in situ); 2 more
- tld (tolloid): (embryonic stage 8, RNA in situ); (embryonic stage 9, RNA in situ); 2 more
- RNaseX25: (embryonic stage 10, RNA in situ); (embryonic stage 9, RNA in situ)
- rib: (embryonic stage 8, RNA in situ); (embryonic stage 7, RNA in situ)
- Scr: (embryonic stage 7, RNA in situ); (embryonic stage 9, RNA in situ); 2 more
- Glos: (embryonic stage 7, RNA in situ); (embryonic stage 10, RNA in situ); 2 more
- CG3036: (embryonic stage 7, RNA in situ); (embryonic stage 9, RNA in situ); 2 more
- CG4951: (embryonic stage 10, RNA in situ); (embryonic stage 9, RNA in situ)
- pcs: (embryonic stage 7, RNA in situ); (embryonic stage 8, RNA in situ)
- CG11275: (embryonic stage 9, RNA in situ); (embryonic stage 8, RNA in situ); 2 more
- mew: (embryonic stage 10, RNA in situ); (embryonic stage 7, RNA in situ); 2 more
- corto: (embryonic stage 8, RNA in situ); (embryonic stage 7, RNA in situ); 2 more
- egl: (embryonic stage 10, RNA in situ); (embryonic stage 9, RNA in situ)
- Polr1E: (embryonic stage 7, RNA in situ); (embryonic stage 8, RNA in situ)
- CG7987: (embryonic stage 8, RNA in situ); (embryonic stage 7, RNA in situ)
- mfas: (embryonic stage 8, RNA in situ); (embryonic stage 7, RNA in situ)
- CG3436 (uncharacterized protein): (embryonic stage 8, RNA in situ); (embryonic stage 7, RNA in situ)
- NaPi-III: (embryonic stage 8, RNA in situ); (embryonic stage 7, RNA in situ)
- hb (hunchback): (embryonic stage 8, RNA in situ); (embryonic stage 7, RNA in situ)
- Tmem214: (embryonic stage 10, RNA in situ); (embryonic stage 9, RNA in situ)
- Ndae1: (embryonic stage 6, RNA in situ) PMID:10827195
- Ac78C: (embryonic stage 8, RNA in situ); (embryonic stage 7, RNA in situ)
- pit: (embryonic stage 8, RNA in situ); (embryonic stage 7, RNA in situ)
- chk: (embryonic stage 9, RNA in situ); (embryonic stage 8, RNA in situ); 2 more
- Tet: (embryonic stage 8, RNA in situ); (embryonic stage 7, RNA in situ)
- E(spl)m5-HLH: (embryonic stage 8, RNA in situ); (embryonic stage 10, RNA in situ); 2 more
- mira: (embryonic stage 7, RNA in situ); (embryonic stage 9, RNA in situ); 2 more
- Sulf1: (embryonic stage 7, RNA in situ); (embryonic stage 8, RNA in situ)
- Lrt: (embryonic stage 7, RNA in situ); (embryonic stage 10, RNA in situ); 2 more
- Dcp-1: (embryonic stage 8, RNA in situ); (embryonic stage 9, RNA in situ); 2 more
- CG4679: (embryonic stage 7, RNA in situ); (embryonic stage 8, RNA in situ)
- Mad1: (embryonic stage 8, RNA in situ); (embryonic stage 7, RNA in situ)
- exd: (embryonic stage 9, RNA in situ); (embryonic stage 10, RNA in situ); 2 more
- CG13784: (embryonic stage 7, RNA in situ); (embryonic stage 8, RNA in situ)
- dan: (embryonic stage 8, RNA in situ); (embryonic stage 7, RNA in situ); 2 more
- l(3)neo38: (embryonic stage 7, RNA in situ); (embryonic stage 8, RNA in situ); 2 more
- hkb: (embryonic stage 7, RNA in situ); (embryonic stage 8, RNA in situ)
- esn: (embryonic stage 9, RNA in situ); (embryonic stage 10, RNA in situ)
- CG3847: (embryonic stage 8, RNA in situ); (embryonic stage 7, RNA in situ)
- x16: (embryonic stage 8, RNA in situ); (embryonic stage 7, RNA in situ)
- Spc105R: (embryonic stage 10, RNA in situ); (embryonic stage 9, RNA in situ)
- Mondo: (embryonic stage 7, RNA in situ); (embryonic stage 8, RNA in situ)
- CG5235: (embryonic stage 10, RNA in situ); (embryonic stage 8, RNA in situ); 2 more
- Hsdl2: (embryonic stage 7, RNA in situ); (embryonic stage 8, RNA in situ)
- lab: (embryonic stage 7, RNA in situ); (embryonic stage 8, RNA in situ)
- gsb: (embryonic stage 9, RNA in situ); (embryonic stage 7, RNA in situ); 2 more
- rump: (embryonic stage 8, RNA in situ); (embryonic stage 10, RNA in situ); 2 more
- Gcn5: (embryonic stage 7, RNA in situ); (embryonic stage 8, RNA in situ)
- nxf2: (embryonic stage 7, RNA in situ); (embryonic stage 8, RNA in situ); 2 more
